D-Pro-Phe-Arg-Chloromethylketone
Homo sapiens, Probes & Drugs

Targets (6):
- F7 (coagulation factor VII): biochemical pActivity 5.82
- F2 (coagulation factor II, thrombin): biochemical pActivity 5.6
- F3 (coagulation factor III, tissue factor): biochemical pActivity 5.82
- KLKB1 (kallikrein B1): biochemical pActivity 7.51
- F10 (coagulation factor X): biochemical pActivity 5.72
- F12 (coagulation factor XII): biochemical pActivity 6.75
